HP_MILD_MICROCEPHALY
Homo sapiens, MSigDB 2026.2.Hs, Human Phenotype Ontology

Mild microcephaly. Decreased occipito-frontal (head) circumference (OFC). For the microcephaly OFC must be between -3 SD and -2 SD compared to appropriate, age matched, normal standards (i.e. -3 SD <= OFC < -2 SD). []

Exact source: HP:0040196

Members (19):
LARP7, COG6, EEFSEC, SDHA, UBE3A, DHRS3, RIC1, CWF19L1, GATA6, SDHB, SDHAF1, THOC6, CEP85L, GRIN2B, LEF1, ASPA, TRAPPC9, SDHD, OCA2
